GO term: BAT3 complex
Species: Dictyostelium discoideum
Database: Gene Ontology annotations
Description: A protein complex found in mammals that transfers tail-anchored (TA) proteins from SGTA to GET3 (ASNA1/TRC4) for targeting to the endoplasmic reticulum membrane. Also chaperones polypeptides from the endoplasmic reticulum retrotranslocation machinery to the proteasome, maintaining the solubility of substrates to improve ER-associated protein degradation (ERAD). Consists of BAG6 (BAT3) and its cofactors GET4 (TRC35) and UBL4A.
Identifier: GO:0071818
Synonyms: Bag6 complex; BAG6-UBL4A-TRC35 complex
Parent terms: is a ER membrane insertion complex
Aspect: cellular component
Evidence codes: IBA biological aspect of ancestor

Genes annotated directly (1):
- DDB_G0283971 (hypothetical protein): part of, IBA
